Organism: Caenorhabditis elegans
Source: WormEnrichr library GO Molecular Function AutoRIF Predicted zscore
Set type: genes predicted for the term from their co-expression with genes already linked to it

Genes (200):
abt-2 abts-3 AC3.5 ace-2 acy-3 adt-2 alh-3 ampd-1 arrd-14 B0303.11 bar-1 bli-3 C04E12.4 C14H10.3 C23H3.2 C26D10.6 C33D9.3 C34F6.10 C44H9.5 C45G7.13 camt-1 catp-7 cdh-1 cdh-10 ceh-18
cest-26 clec-72 col-166 cpna-1 cpna-2 cpz-2 csq-1 ctsa-2 cyp-13A2 dapk-1 dec-7 del-9 dhcr-24 dig-1 dlk-1 dnbp-1 dpf-1 drh-2 eat-6 egl-10 egl-15 egl-19 egl-8 epg-5 F07A11.4
F09B12.3 F13D2.1 F21D12.3 F22E12.1 F28C1.3 F32B5.6 F32B5.7 F35B12.9 F40F8.4 F45D3.2 F46G10.2 F47G3.1 F53B3.6 F55H12.3 fig-1 fozi-1 gap-1 gas-1 gcy-28 gei-1 gfrl-1 glt-1 glt-4 gon-1 gon-2
got-1.2 gtl-1 H03A11.2 H11E01.3 H43E16.1 haf-4 haf-9 hif-1 him-4 hir-1 ilcr-1 ipgm-1 ist-1 itr-1 itx-1 K02F3.2 K09A9.6 kcc-1 kcc-2 ketn-1 kin-1 kin-29 klf-1 klp-4 let-756
let-805 lev-10 lim-9 madf-9 maph-1.1 math-26 mbl-1 mca-2 mca-3 mef-2 meic-1 mgl-2 mlk-1 mpz-1 mrp-1 mua-3 myrf-1 ncr-1 ncx-1 ncx-2 nep-11 nep-17 nep-2 nep-22 nhl-1
nhr-41 nhr-45 nhr-5 nhr-85 nhx-8 nkb-3 nlp-16 nmy-3 oac-46 pan-1 par-1 pcp-3 pde-4 pde-6 pdfr-1 pes-7 pgp-10 pgp-12 pgp-3 phat-7 plc-1 pld-1 ptr-13 ptr-14 ptr-21
ptr-8 pxn-1 R07E3.1 rbc-1 rpy-1 rskn-2 saeg-1 slo-2 sma-10 smp-2 snf-3 spig-11 srap-1 srlf-32 T12D8.9 T21B6.3 T22F7.4 T23F2.2 tax-6 tba-8 tep-1 tmc-1 tmem-24 tom-1 tpa-1
tps-1 tps-2 trak-1 twk-8 tyr-1 tyr-6 unc-104 unc-13 unc-22 unc-36 unc-49 unc-68 unc-82 unk-1 vab-19 W05F2.7 wdr-62 xbx-5 xdh-1 Y16B4A.2 Y54F10AM.8 Y70G10A.3 ZC190.4 ZK121.2 ZK470.2

Set: steroid hydroxylase activity (GO:0008395)
